Set: Long QT syndrome 8
Species: Homo sapiens
Database: Enrichr library Rare Diseases GeneRIF ARCHS4 Predictions
Set type: genes associated with a disease
Resource: https://www.ncbi.nlm.nih.gov/gene/about-generif

Genes (200):
CCDC141, SYT7, FSIP2, KCNV1, PALLD, FAM228B, MYOZ2, ZNF382, MAPT, PATJ, ADAMTSL3, STARD9, SYNPO2L, ALPK2, RP11-415I12.2, STYXL2, PDE4DIP, HHATL, SVIL, CADPS, PPM1K, ACOT11, SPHKAP, NCAM1, SCG3,
MYH7B, MYZAP, TTLL7, MAGI2, SNAP91, PAM, RUFY3, ACTN2, NFASC, SRL, MCF2L2, AKAP6, MCF2L, PLN, LARGE1, ALPK3, ZYG11B, SCN5A, PPM1L, ART3, NRAP, LDB3, RBFOX3, ZBTB20, GALNT16,
CAMK2B, TECRL, MYOCD, MYLK3, TNNC1, FITM2, TMEM182, MYBPC3, LRRC2, TMOD1, MYOM3, POPDC1, MRTFB, PHLDB1, FILIP1, PDLIM5, TOM1L2, SORBS2, LMOD2, XIRP1, MLIP, WNK2, DES, DPP6, MYOM2,
LAMA2, RILPL1, CORIN, ARHGEF9, SRCIN1, SCN2B, ASB11, CPE, TTC7B, NRXN1, MARVELD2, TNNI3K, NMNAT2, SLC8A1, CNN1, POPDC2, GARNL3, SGIP1, CMYA5, KCNIP2, ARFGEF3, PRKAA2, AP3B2, WTIP, NDRG4,
SYNPO, BSN, INSYN1, CDKL5, FHOD3, TMEM178B, ANKS1B, JPH2, CACNA1C, RCAN2, TTN, MYH7, MYOM1, HSPB7, NEBL, TNNT2, PKP2, SLC25A4, R3HDM2, ADPRHL1, TSPAN7, NPY6RP, PCLO, KIF1B, SCN3B,
NBEA, HECTD4, DTNA, FRY, PAK3, SYT11, GPRASP1, MAST1, FRRS1L, FGF12, ANK2, RNF157, INTU, RGPD5, ATCAY, CKMT2, NTRK3, SPEG, GALNT17, DIP2C, KCNC4, ADCY5, CTNNA3, STXBP1, SYNM,
KCNMA1, BEX1, SORBS1, MYT1L, HRC, ZNF793, TNS1, FTO, DMD, AC013461.1, GNAO1, LONRF2, UNC80, CRIP2, MYL3, ATP9A, SLC22A17, KALRN, GPD1L, UNC45B, FBXO40, MAP2, RBFOX1, SMPX, CSPG4P12,
UNC13A, TACC2, PTPRN2, PLEKHA6, PRRT2, UBR3, PDZRN3, ASPA, CASQ2, ASB3, SMYD1, SNTA1, CSRP3, OBSCN, RBM24, PFKM, HNRNPA1P54, MYH11, PGM5, PPP1R12B, SLC7A14, PLCXD3, SLC4A3, KLHL31, GPM6A
